Organism: Xenopus laevis
Source: Alliance of Genome Resources disease annotations
Evidence codes: IEA electronic annotation

Associated genes (1):
- reep6.L (receptor accessory protein 6 L homeolog): implicated via orthology, IEA based on REEP6 (Hsa)

Disease: retinitis pigmentosa 77
A retinitis pigmentosa that has material basis in mutation in the REEP6 gene on chromosome 19p13.
Identifier: DOID:0080350
Synonyms: REEP6-RELATED CONDITION; REEP6-RELATED DISORDERS; RP77
Parent terms: is a autosomal recessive disease; is a retinitis pigmentosa
